LINC01931
Homo sapiens, Enrichr library lncHUB lncRNA Co-Expression

Set type: genes whose expression correlates most with the named gene across public RNA-seq samples
Resource: https://amp.pharm.mssm.edu/lnchub/

Genes (100):
ASB18, ATXN3, CATSPER2, CATSPER4, CBLL2, CD160, CRX, CST8, CYLC2, DAND5, DAOA, DEFB105A, DEFB118, DEPDC4, DGKH, DKKL1, DUSP19, EXD1, FAM221B, FBXO48, FRYL, FSIP2, GALNTL5, GCNT7, GJD4,
GLIPR1L1, GLT6D1, GOLGA6A, GOLGA6B, GOLGA6C, GOLGA6D, GOLGA6L2, GOLGA8F, GOLGA8G, GSTT4, IL23R, INTS6, KCNJ14, KIR3DX1, LCOR, LYPD4, MBD5, MIP, MSANTD1, N4BP2L2, NCR1, NEBL, NEK5, NFILZ, NTMT2,
OR10K1, OR10K2, OR2AT4, OR2B3, OR4K2, OR5A1, OR5AP2, OR5W2, OR6C65, OR6S1, OR7A17, OR9Q1, PCBD2, PCDHB1, PLEKHA3, POU5F2, PPP5D1P, PROP1, PRSS37, PRSS48, RBMX2, SCLT1, SEC14L3, SHOX, SKIDA1,
SLC19A4P, SLC35G3, SLC35G4, SLC35G5, SLX4IP, SPATA3, SPATA4, SREK1IP1, STPG2, SUGT1, TAAR5, TAS2R13, TAS2R4, TAS2R50, TEX51, TEX54, TMEM225, TMEM271, TMPRSS12, TRIM13, TRIM75, UBE3D, XPNPEP3, ZIM3, ZNF26
